# spermatic

Organism: Homo sapiens
Source: Harmonizome dataset GeneRIF Biological Term Annotations
Set type: biological term
Association: gene-biological term associations from literature-supported statements describing functions of genes
Measurement: association by literature curation

Genes (8):
- ACE (angiotensin I converting enzyme)
- ACP1 (acid phosphatase 1)
- DAZ1 (deleted in azoospermia 1)
- EDN1 (endothelin 1)
- EDNRA (endothelin receptor type A)
- EDNRB (endothelin receptor type B)
- NOS3 (nitric oxide synthase 3)
- PRSS50 (serine protease 50)
